GO term: BMP receptor activity
Species: Mus musculus
Database: Gene Ontology annotations
Description: Combining with a member of the bone morphogenetic protein (BMP) family, and transmitting a signal across the plasma membrane to initiate a change in cell activity.
Identifier: GO:0098821
Parent terms: is a transmembrane receptor protein serine/threonine kinase activity
Aspect: molecular function
Evidence codes: IDA direct assay; IEA electronic annotation; IMP mutant phenotype; ISO sequence orthology; ISS sequence or structural similarity

Genes annotated directly (8):
- Acvr2a (activin receptor IIA): enables, IMP PMID:26774823
- Bmpr1b (bone morphogenetic protein receptor, type 1B): enables, IDA (part of BMP signaling pathway; directly positively regulates protein serine/threonine kinase activity) PMID:11714695; IEA; ISO
- Hjv (hemojuvelin BMP co-receptor): contributes to, IEA; ISO
- Bmpr2 (bone morphogenetic protein receptor type 2): enables, IDA (part of BMP signaling pathway; occurs in plasma membrane) PMID:21976273; IMP PMID:26774823
- Acvr1 (activin A receptor, type 1): enables, IEA; ISO
- Acvrl1 (activin A receptor, type II-like 1): enables, ISS; IEA; ISO
- Bmpr1a (bone morphogenetic protein receptor, type 1A): enables, IMP (part of BMP signaling pathway) PMID:10564272; IDA (directly positively regulates protein serine/threonine kinase activity) PMID:11714695; IMP PMID:26774823; IEA; 1 more
- Sostdc1 (sclerostin domain containing 1): enables, IEA; ISO
